# Positive Regulation of Chromosome Segregation (GO:0051984)

Organism: Homo sapiens
Source: Enrichr library GO Biological Process 2026
Set type: genes annotated to a Gene Ontology biological process
Resource: http://www.geneontology.org/

Genes (11):
AURKB CCNB1 CDC6 CDK1 KAT5 NUMA1 RAD18 RCC2 SIRT2 SMC5 SMC6
